# multiplexin collagen trimer

Organism: Homo sapiens
Source: Gene Ontology annotations
Aspect: cellular component
Evidence codes: IEA electronic annotation

Collagen that contains multiple triple-helix domains with interruptions.

Genes annotated directly (1):
- COL18A1 (collagen type XVIII alpha 1 chain): part of, IEA

Further genes annotated to more specific terms (1):
COL15A1

Identifier: GO:0140156
Parent terms: is a collagen trimer; is a extracellular protein-containing complex; part of collagenous component of basement membrane
Child terms with annotated genes: collagen type XV trimer (1); collagen type XVIII trimer (1)
